# ciliopathy

Organism: Caenorhabditis elegans
Source: Alliance of Genome Resources disease annotations
Evidence codes: IEA electronic annotation; IMP mutant phenotype

A syndrome associated with mutations encoding defective proteins, which result in either abnormal function formation or function of cilia.

Associated genes (26):
- vang-1 (Vang-like protein): implicated via orthology, IEA based on vangl2 (Dre)
- ccct-1 (Coiled-coil and C2 domain-containing protein 1-like): implicated via orthology, IEA based on cc2d1a (Dre)
- tub-1 (Tubby protein homolog 1): implicated via orthology, IEA based on tulp3 (Dre)
- rab-28 (Ras-related protein Rab-28): implicated, IMP (gk1040) PMID:32101165; IMP (tm2636) PMID:32101165
- gck-2 (Mitogen-activated protein kinase kinase kinase kinase): implicated, IMP (ok2867) PMID:29378827
- mks-3 (Meckelin): implicated via orthology, IEA based on tmem67 (Dre)
- mks-1 (MecKel-Gruber Syndrome (MKS) homolog): implicated, IMP PMID:18337471
- che-2 (WD_REPEATS_REGION domain-containing protein): implicated via orthology, IEA based on ift80 (Dre)
- che-13 (Intraflagellar transport protein che-13): implicated, IMP (e1805) PMID:12651157
- cox-5A (Cytochrome c oxidase subunit 5A, mitochondrial): implicated via orthology, IEA based on cox5aa (Dre)
- arl-6 (ADP-ribosylation factor-like protein 6): implicated, IMP (ok3472) PMID:32101165
- dyf-2 (WD repeat-containing protein dyf-2): implicated via orthology, IEA based on Wdr19 (Mmu)
- mksr-2 (B9 domain-containing protein 2): implicated, IMP PMID:18337471
- mksr-1 (B9 domain-containing protein 1): implicated, IMP PMID:18337471
- glo-4 (X-linked retinitis pigmentosa GTPase regulator homolog): implicated via orthology, IEA based on RPGR (Hsa)
- nrfl-1 (Na(+)/H(+) exchange regulatory cofactor-like protein nrfl-1): implicated via orthology, IEA based on nherf1a (Dre)
- bbs-5 (BBSome complex member bbs-5): implicated, IMP (yhw62) PMID:34850872; IMP (gk507) PMID:32101165
- mks-5 (Protein fantom): implicated, IMP PMID:21422230
- nphp-4 (uncharacterized protein): implicated, IMP PMID:21422230; IMP PMID:18337471
- che-12 (Crescerin-like protein che-12): implicated, IMP (pan11) PMID:32747439
- mks-6 (C2 domain-containing protein): implicated, IMP PMID:21422230
- pkd-2 (Polycystin-2): implicated via orthology, IEA based on pkd2 (Dre)
- bbs-8 (Tetratricopeptide repeat protein 8): implicated via orthology, IEA based on ttc8 (Dre) | implicated, IMP (nx77) PMID:32101165
- mlt-4 (ANK_REP_REGION domain-containing protein): implicated via orthology, IEA based on invs (Dre)
- egl-4 (cGMP-dependent protein kinase;cGMP-dependent protein kinase egl-4): implicated, IMP (ks60) PMID:29378827; IMP (ks61) PMID:29378827; IMP (ks62) PMID:29378827
- Y110A7A.9 (WD repeat-containing protein 11;WD_REPEATS_REGION domain-containing protein): implicated via orthology, IEA based on Wdr11 (Mmu)

Further genes annotated to more specific terms (38):
F59G1.4 R05G6.5 apb-1 ensh-1 arl-13 ref-2 ift-139 mks-2 inpp-1 bbs-2 txdc-15 bbs-1 T06D8.2 K04F10.2 pdl-1 dct-14 slt-1 bbs-9 tctn-1 bbs-4 nphp-1 scpr-1 rpap-3 gasr-8 ceph-41
ift-74 nekl-4 arl-3 tmem-138 K07C11.10 tbb-4 jbts-14 cct-5 tmem-231 kpc-1 osm-1 osm-12 tmem-107

Identifier: DOID:0060340
Synonyms: ciliopathies
Parent terms: is a monogenic disease; is a syndrome; is a Multiple Abnormalities
Child terms with annotated genes: Joubert syndrome (25); Meckel syndrome (11); Caroli disease (2); Bardet-Biedl syndrome (17); Ciliary Motility Disorders (11)
